# HOXD11 (homeobox D11)

Organism: Homo sapiens
Source: ChEA3 tissue library, upper GI
Content: genes co-expressed with the factor in samples of this tissue

Co-expressed genes (300):
SLC9A3P2, NEK2P4, SSTR5, HMX1, VAX2, XRCC6P2, SLC25A5P5, C1QL4, RP5-961K14.1, YBX1P2, TEX19, PSPHP1, RP11-989E6.13, IQCJ-SCHIP1, HOXD12, CCT5, EGFR, SRP9P1, ABHD17AP4, SSU72L5, LHX3, ULBP3, FOXM1, ALX4, KRT9,
GEMIN8P4, EIF5A, YWHAZP2, SCD, GJA3, MYBL2, DUSP5P1, TLX1, HSPE1P3, RANP1, AL021546.6, PAX7, RP11-262H14.5, PPIAP9, TIGD3, ALG1L6P, MTX1LP, ANXA2P1, TSSK6, HOXD13, SSU72L2, PKM, KLK14, CRYBB2, POTEF,
CHCHD2P8, VOPP1, COL17A1, RP11-146E13.5, CDC25B, FAM201B, CCT6A, FSCN1, HNRNPA3P10, CCT5P2, KRT74, RP11-244F12.1, HOXC10, KRT8P14, RP11-603B24.2, RP11-5P18.10, HNRNPA1P8, PFN1, PDIA3, YWHAG, CHCHD2, RP11-500M8.7, POLD2P1, RP4-641G12.4, HDGF,
CDH3, AHCY, PLK1, FIBCD1, AC018641.7, GAPDHP38, XRCC6, EEF1A1P16, SPANXA1, SPANXA2, FAM53A, RP11-540B6.2, YBX1, LMNB1, HOXC13, ESPNL, EIF4H, GOT2, RP11-216L13.21, HNRNPA3P12, INHA, GAPDHP65, MCM7, VAV2, UBQLN4P1,
SUMF2, SAPCD2, EIF4A1P7, GTF2IP5, PADI3, ACTBP1, EN1, NECAB2, PRPS1P2, HMGA1P8, KLK6, ACTL8, RANP6, RP11-61N20.3, RANGAP1, KCNJ5-AS1, WNT3A, TPX2, GAPDHP58, GAPDHP69, HTR6, TSSK5P, KPNA2, SPANXC, PKMP5,
FASN, DEFB126, ANKRD63, YWHAZP4, CSE1L, ARTN, HOXC9, AJUBA, G6PD, XRCC6P5, ANLN, KRT8P48, NCAPD2, KRT8P13, MSN, AC078899.1, WNT7B, SLC3A2, HNRNPA1P26, MYOF, HSPD1, SCDP1, NUP210, DARS2, ALPP,
POTEKP, KLK9, NSUN2, KRT18P28, EMX1, LPCAT1, OR7C2, IRAK1, RP11-447H19.1, PRNP, NRG1, BNIP3P11, TAS2R38, SNRPFP1, PPIAL4C, GOLGA8K, RPSAP76, AC090945.1, CCT3, HNRNPA1P59, AC097711.1, H2BW1, RP11-571M6.15, ITGA6, ZNF572,
EIF5AP4, HSPE1-MOB4, OXCT2, SENP3-EIF4A1, SH2D2A, HNRNPA3P1, RBMXP2, CHCHD2P2, HSPD1P5, ANXA2P3, TPI1P2, FERMT1, SETP14, PCNPP1, CYP2F2P, CTC-308K20.3, LDHA, PSPH, RPL9P29, TVP23C-CDRT4, ARF3, MTSS2, KRT8P5, HNRNPA1P28, RP11-550F7.1,
OR2AG2, SLC7A5, CS, CEP55, MCM4, ST13P4, CTD-2033A16.2, PXN, POM121, NUTM2F, ACTG1P11, ACTG1P2, RPS4XP3, EIF3B, OAS3, GAPDH, RFWD3, RPN2, ELF4, EEF1A2, ZNF488, RP11-274B21.4, TUBB2BP1, HNRNPKP1, KRT8P7,
TIMCCP1, CAV1, NUP188, UCN2, CAPN1, SLC7A8, ACTBP2, IRX2-DT, ISG15, ZNF280A, MMP14, LY6E, TUBB4B, SLC25A5, RP11-293I14.2, PSME2P2, GARS1, HOXD9, HMGA1P1, RP11-343C2.11, EEF1A1P26, SHMT2, DAMA-236L13.20, LGALS3BP, RP11-630I5.1,
RP11-390G14.1, KRT8P32, ACTG1P24, CCDC187, RPS2P5, BNC1, PPP1R26, VSTM5, SAR1AP1, HK2P1, SUPT16H, RP11-598P20.3, ST13P13, ACTG1P15, SF3B3, RCC2, CTD-3074O7.11, MCM2, RP3-323B6.1, RPL7AP58, NOLC1, TPD52L2, KRT8P8, AC005336.4, UGT1A6,
KDM1A, ITGB4, GAPDHP29, EIF4A1P10, SNRPB, WNT10A, PKDREJ, GART, KRT8P18, NUCLEOLIN, RP11-651P23.4, ANXA8, RP4-738P11.4, ST13P3, ISY1-RAB43, RP11-458F8.1, TPM3, LAMA5, RP5-850E9.3, AC002985.3, ST13P12, RPL4P1, LAPTM4B, TOMM34, CPA5
